Organism: Homo sapiens
Source: Rat Genome Database disease ontology annotations
Evidence codes: IAGP association of genotype and phenotype

Genes annotated directly (1):
- IFIH1 (interferon induced with helicase C domain 1): IAGP from ClinVar; IAGP from OMIM; IAGP from ClinVar PMID:16199547; 12 more

Disease: Aicardi-Goutieres syndrome 7
A Aicardi-Goutieres syndrome characterized by severe neurologic impairment and that has material basis in heterozygous gain-of-function mutation in the IFIH1 gene on chromosome 2q24.2.
Identifier: DOID:0061361
Synonyms: AGS7
Parent terms: is a Aicardi-Goutieres syndrome; is a autosomal dominant disease
